GO term: regulation of G protein-coupled receptor signaling pathway
Species: Macaca mulatta
Database: Gene Ontology annotations
Description: Any process that modulates the frequency, rate or extent of G protein-coupled receptor signaling pathway.
Identifier: GO:0008277
Synonyms: regulation of G protein coupled receptor protein signaling pathway; regulation of G protein coupled receptor protein signalling pathway; regulation of G-protein coupled receptor protein signaling pathway; regulation of G-protein coupled receptor protein signalling pathway; regulation of G-protein-coupled receptor protein signalling pathway; regulation of GPCR protein signaling pathway
Parent terms: is a regulation of signal transduction
Regulates: regulates G protein-coupled receptor signaling pathway
Child terms with annotated genes: regulation of opsin-mediated signaling pathway (9); negative regulation of G protein-coupled receptor signaling pathway (62); positive regulation of G protein-coupled receptor signaling pathway (26); regulation of dopamine receptor signaling pathway (6); regulation of adenosine receptor signaling pathway (3); regulation of chemokine-mediated signaling pathway (8); regulation of thrombin-activated receptor signaling pathway (3); regulation of adenylate cyclase-inhibiting adrenergic receptor signaling pathway (1); regulation of adenylate cyclase-activating G protein-coupled receptor signaling pathway (13); regulation of angiotensin-activated signaling pathway (3); regulation of phospholipase C-activating G protein-coupled receptor signaling pathway (6); regulation of G protein-coupled receptor internalization (3); regulation of endocannabinoid signaling pathway (2); regulation of opioid receptor signaling pathway (1)
Aspect: biological process
Evidence codes: IBA biological aspect of ancestor; IEA electronic annotation

Genes annotated directly (4):
- USP20 (ubiquitin specific peptidase 20): involved in, IBA; IEA
- RGS14 (regulator of G protein signaling 14): involved in, IBA; IEA
- ZDHHC7 (zinc finger DHHC-type palmitoyltransferase 7): involved in, IEA; IBA
- USP33 (ubiquitin specific peptidase 33): involved in, IBA; IEA

Genes annotated directly: involved in, IEA (15):
- A0A5F7ZV16
- FRMPD1 (FERM and PDZ domain containing 1)
- GPR158 (G protein-coupled receptor 158)
- GRK5 (G protein-coupled receptor kinase 5)
- PDC (phosducin)
- PDCL (phosducin like)
- PLCB1 (phospholipase C beta 1)
- RAMP1 (receptor activity modifying protein 1)
- RAMP2 (receptor activity modifying protein 2)
- RAMP3 (receptor activity modifying protein 3)
- RGS10 (regulator of G protein signaling 10)
- RGS11 (regulator of G protein signaling 11)
- RGS6 (regulator of G protein signaling 6)
- RGS7 (regulator of G protein signaling 7)
- RGS9 (regulator of G protein signaling 9)

Genes annotated directly: involved in, IBA (8):
- A0A5F7ZQN8
- GIT1 (GIT ArfGAP 1)
- GIT2 (GIT ArfGAP 2)
- KCTD12 (potassium channel tetramerization domain containing 12)
- KCTD16 (potassium channel tetramerization domain containing 16)
- KCTD8 (potassium channel tetramerization domain containing 8)
- RGS12 (regulator of G protein signaling 12)
- ZDHHC3 (zinc finger DHHC-type palmitoyltransferase 3)

Further genes annotated to more specific terms (92):
- ACKR5 (atypical chemokine receptor 5)
- ACP3 (acid phosphatase 3)
- ADA (adenosine deaminase)
- ADM (adrenomedullin)
- ADRB2 (adrenoceptor beta 2)
- AGRP (agouti related neuropeptide)
- APLNR (apelin receptor)
- APLP1 (amyloid beta precursor like protein 1)
- ARR3 (arrestin 3)
- ARRB1 (arrestin beta 1)
- ARRB2 (arrestin beta 2)
- ASIP (agouti signaling protein)
- ATP2B4 (ATPase plasma membrane Ca2+ transporting 4)
- BECN2 (beclin 2)
- C3 (complement C3)
- CAMK2A (calcium/calmodulin dependent protein kinase II alpha)
- CAV2 (caveolin 2)
- CCL5 (C-C motif chemokine ligand 5)
- CRTC3 (CREB regulated transcription coactivator 3)
- CRY1 (cryptochrome circadian regulator 1)
- CXCL8 (C-X-C motif chemokine ligand 8)
- DRD3 (dopamine receptor D3)
- F2 (coagulation factor II, thrombin)
- GAS2L2 (growth arrest specific 2 like 2)
- GPER1 (G protein-coupled estrogen receptor 1)
- GPRASP1 (G protein-coupled receptor associated sorting protein 1)
- GRK1 (G protein-coupled receptor kinase 1)
- GRK2 (G protein-coupled receptor kinase 2)
- GRK3 (G protein-coupled receptor kinase 3)
- GRK6 (G protein-coupled receptor kinase 6)
- GRK7 (G protein-coupled receptor kinase 7)
- GRP (gastrin releasing peptide)
- GUCY2D (guanylate cyclase 2D, retinal)
- HTT (huntingtin)
- INPP5A (inositol polyphosphate-5-phosphatase A)
- INSL5 (insulin like 5)
- KLK5 (kallikrein related peptidase 5)
- KLK6 (kallikrein related peptidase 6)
- LOC100427419 (lymphocyte antigen 6G6e)
- LRRK2 (leucine rich repeat kinase 2)
- MGLL (monoglyceride lipase)
- MGRN1 (mahogunin ring finger 1)
- MRAP (melanocortin 2 receptor accessory protein)
- NECAB2 (N-terminal EF-hand calcium binding protein 2)
- NMT1 (N-myristoyltransferase 1)
- NMT2 (N-myristoyltransferase 2)
- NOS1 (nitric oxide synthase 1)
- PADI2 (peptidyl arginine deiminase 2)
- PALM (paralemmin)
- PDE2A3
- PDE3A (phosphodiesterase 3A)
- PDE3B (phosphodiesterase 3B)
- PDE4D (phosphodiesterase 4D)
- PDE6G (phosphodiesterase 6G)
- PDE6H (phosphodiesterase 6H)
- PHB1 (prohibitin 1)
- PKD2 (polycystin 2, transient receptor potential cation channel)
- PLEK (pleckstrin)
- PPP1R9B (protein phosphatase 1 regulatory subunit 9B)
- PPP3CA (protein phosphatase 3 catalytic subunit alpha)
- PRKCA (protein kinase C alpha)
- PRKCB (protein kinase C beta)
- PRKD1 (protein kinase D1)
- PRMT5 (protein arginine methyltransferase 5)
- RACK1 (receptor for activated C kinase 1)
- RGS1 (regulator of G protein signaling 1)
- RGS13 (regulator of G protein signaling 13)
- RGS16 (regulator of G protein signaling 16)
- RGS17 (regulator of G protein signaling 17)
- RGS18 (regulator of G protein signaling 18)
- RGS19 (regulator of G protein signaling 19)
- RGS2 (regulator of G protein signaling 2)
- RGS20 (regulator of G protein signaling 20)
- RGS21 (regulator of G protein signaling 21)
- RGS4 (regulator of G protein signaling 4)
- RGS5 (regulator of G protein signaling 5)
- RGS8 (regulator of G protein signaling 8)
- RLN3 (relaxin 3)
- RNF113A (ring finger protein 113A)
- ROBO1 (roundabout guidance receptor 1)
- ROCK1 (Rho associated coiled-coil containing protein kinase 1)
- RPGRIP1L (RPGRIP1 like)
- SAG (S-antigen visual arrestin)
- SERPINE1 (serpin family E member 1)
- SH2B3 (SH2B adaptor protein 3)
- SLC39A14 (solute carrier family 39 member 14)
- SLIT2 (slit guidance ligand 2)
- SLIT3 (slit guidance ligand 3)
- SNCA (synuclein alpha)
- TREM2 (triggering receptor expressed on myeloid cells 2)
- UBQLN2 (ubiquilin 2)
- YWHAB (tyrosine 3-monooxygenase/tryptophan 5-monooxygenase activation protein beta)
